Set: Gefitinib
Species: Homo sapiens
Database: Enrichr library DSigDB
Set type: genes related to a drug: targets, kinase assay hits, perturbation signatures and literature links
Resource: http://tanlab.ucdenver.edu/DSigDB/DSigDBv1.0/

Genes (88):
- EPHA5 (EPH receptor A5)
- MET (MET proto-oncogene, receptor tyrosine kinase)
- ERBB4 (erb-b2 receptor tyrosine kinase 4)
- AXL (AXL receptor tyrosine kinase)
- HIPK4 (homeodomain interacting protein kinase 4)
- EPHB1 (EPH receptor B1)
- MKNK2 (MAPK interacting serine/threonine kinase 2)
- SRC (SRC proto-oncogene, non-receptor tyrosine kinase)
- MAP4K4 (mitogen-activated protein kinase kinase kinase kinase 4)
- MAPT (microtubule associated protein tau)
- EPHB6 (EPH receptor B6)
- RIPK2 (receptor interacting serine/threonine kinase 2)
- MAP3K3 (mitogen-activated protein kinase kinase kinase 3)
- MAP2K5 (mitogen-activated protein kinase kinase 5)
- ERBB2 (erb-b2 receptor tyrosine kinase 2)
- FLT4 (fms related receptor tyrosine kinase 4)
- NUAK2 (NUAK family kinase 2)
- MYLK2 (myosin light chain kinase 2)
- BLK (BLK proto-oncogene, Src family tyrosine kinase)
- PRKD2 (protein kinase D2)
- EPHA8 (EPH receptor A8)
- SLK (STE20 like kinase)
- DCLK3 (doublecortin like kinase 3)
- FGR (FGR proto-oncogene, Src family tyrosine kinase)
- LTK (leukocyte receptor tyrosine kinase)
- LYN (LYN proto-oncogene, Src family tyrosine kinase)
- MKNK1 (MAPK interacting serine/threonine kinase 1)
- ABL2 (ABL proto-oncogene 2, non-receptor tyrosine kinase)
- CSNK1E (casein kinase 1 epsilon)
- PIM3 (Pim-3 proto-oncogene, serine/threonine kinase)
- PRKD3 (protein kinase D3)
- EPHA1 (EPH receptor A1)
- CAMK2D (calcium/calmodulin dependent protein kinase II delta)
- GMNN (geminin DNA replication inhibitor)
- IRAK1 (interleukin 1 receptor associated kinase 1)
- RPS6KA4 (ribosomal protein S6 kinase A4)
- EPHB4 (EPH receptor B4)
- EPHA6 (EPH receptor A6)
- STK10 (serine/threonine kinase 10)
- FLT3 (fms related receptor tyrosine kinase 3)
- HCK (HCK proto-oncogene, Src family tyrosine kinase)
- NFE2L2 (NFE2 like bZIP transcription factor 2)
- STK17B (serine/threonine kinase 17b)
- LCK (LCK proto-oncogene, Src family tyrosine kinase)
- MAP4K5 (mitogen-activated protein kinase kinase kinase kinase 5)
- ABL1 (ABL proto-oncogene 1, non-receptor tyrosine kinase)
- FRK (fyn related Src family tyrosine kinase)
- ERBB3 (erb-b2 receptor tyrosine kinase 3)
- CHEK2 (checkpoint kinase 2)
- STK36 (serine/threonine kinase 36)
- DMPK (DM1 protein kinase)
- MAPK9 (mitogen-activated protein kinase 9)
- CSNK1D (casein kinase 1 delta)
- EPHA3 (EPH receptor A3)
- TXK (TXK tyrosine kinase)
- MAP3K19 (mitogen-activated protein kinase kinase kinase 19)
- EGFR (epidermal growth factor receptor)
- CDK7 (cyclin dependent kinase 7)
- CAMK2G (calcium/calmodulin dependent protein kinase II gamma)
- YES1 (YES proto-oncogene 1, Src family tyrosine kinase)
- MAPK14 (mitogen-activated protein kinase 14)
- MAP3K2 (mitogen-activated protein kinase kinase kinase 2)
- SIK2 (salt inducible kinase 2)
- IRAK4 (interleukin 1 receptor associated kinase 4)
- PRKD1 (protein kinase D1)
- CIT (citron rho-interacting serine/threonine kinase)
- DAPK3 (death associated protein kinase 3)
- ABCG2 (ATP binding cassette subfamily G member 2 (JR blood group))
- MAPK6 (mitogen-activated protein kinase 6)
- TNIK (TRAF2 and NCK interacting kinase)
- BRSK1 (BR serine/threonine kinase 1)
- MAPK10 (mitogen-activated protein kinase 10)
- AHR (aryl hydrocarbon receptor)
- SBK1 (SH3 domain binding kinase 1)
- GAK (cyclin G associated kinase)
- MAPK4 (mitogen-activated protein kinase 4)
- NLK (nemo like kinase)
- KDR (kinase insert domain receptor)
- ESR1 (estrogen receptor 1)
- PIP4K2C (phosphatidylinositol-5-phosphate 4-kinase type 2 gamma)
- KIT (KIT proto-oncogene, receptor tyrosine kinase)
- MINK1 (misshapen like kinase 1)
- PHKG1 (phosphorylase kinase catalytic subunit gamma 1)
- IRAK3 (interleukin 1 receptor associated kinase 3)
- PHKG2 (phosphorylase kinase catalytic subunit gamma 2)
- LIMK1 (LIM domain kinase 1)
- PIM1 (Pim-1 proto-oncogene, serine/threonine kinase)
- STK17A (serine/threonine kinase 17a)
